Organism: Homo sapiens
Source: CellMarker 2.0
Tissue: Blood
Condition: normal

Marker genes (7):
- CD3: experiment (PMID 31439679, 32731885)
- CD3D (CD3 delta subunit of T-cell receptor complex): experiment (PMID 32854757)
- CD8A (CD8 subunit alpha): reported as CD8; experiment (PMID 31439679, 32731885, 32854757)
- CTL: experiment (PMID 31439679)
- CX3CR1 (C-X3-C motif chemokine receptor 1): experiment (PMID 32783915)
- FGFBP2 (fibroblast growth factor binding protein 2): experiment (PMID 32783915)
- NKG7 (natural killer cell granule protein 7): experiment (PMID 32783915)

Cell type: Cytotoxic T cell, Blood
Cell Ontology: CL:0000910
Papers: Multi-parametric single cell evaluation defines distinct drug responses in healthy hematologic cell that are retained in corresponding malignant cell types. Haematologica 2019 (PMID 31439679) | GMM-Demux: sample demultiplexing, multiplet detection, experiment planning, and novel cell-type verification in single cell sequencing. Genome biology 2020 (PMID 32731885) | Coupled scRNA-Seq and Intracellular Protein Activity Reveal an Immunosuppressive Role of TREM2 in Cancer. Cell 2020 (PMID 32783915) | A systematic evaluation of single-cell RNA-sequencing imputation methods. Genome biology 2020 (PMID 32854757)
